Disease: chikungunya
Species: Rattus norvegicus
Database: Rat Genome Database disease ontology annotations
Description: A viral infectious disease that results in infection located in joint, has material basis in Chikungunya virus (Alphavirus chikungunya), which is transmitted by Aedes mosquito bite. The infection has symptom fever, has symptom arthralgia, and has symptom maculopapular rash.
Identifier: DOID:0050012
Synonyms: chikungunya fever; Chikungunya Virus Infection; Chikungunya Virus Infections
Parent terms: is a Alphavirus Infections
Evidence codes: ISO sequence orthology

Genes annotated directly (2):
- Bst2 (bone marrow stromal cell antigen 2): ISO PMID:25053563
- RT1-Bb (RT1 class II, locus Bb): susceptibility, ISO PMID:23710940
